# erythrocyte homeostasis

Organism: Bos taurus
Source: Gene Ontology annotations
Aspect: biological process
Evidence codes: IEA electronic annotation

Any process of regulating the production and elimination of erythrocytes within an organism.

Genes annotated directly (3):
- AMPD3 (adenosine monophosphate deaminase 3): involved in, IEA
- HMOX1 (heme oxygenase 1): involved in, IEA
- NCKAP1L (NCK associated protein 1 like): involved in, IEA

Further genes annotated to more specific terms (48):
- HBE4 (hemoglobin, beta, epsilon 4)
- RCOR1 (REST corepressor 1)
- EPO (erythropoietin)
- E1BAP8
- KIT (KIT proto-oncogene, receptor tyrosine kinase)
- HEATR3 (HEAT repeat containing 3)
- NEMP1 (nuclear envelope integral membrane protein 1)
- SLC1A5 (solute carrier family 1 member 5)
- HBA (hemoglobin, alpha 2)
- SLC25A5 (solute carrier family 25 member 5)
- MPIG6B (megakaryocyte and platelet inhibitory receptor G6b)
- KCNQ1 (potassium voltage-gated channel subfamily Q member 1)
- SMIM1 (small integral membrane protein 1)
- ZFPM1 (zinc finger protein, FOG family member 1)
- CASP3 (caspase 3)
- PLEK2 (pleckstrin 2)
- SLC25A38 (solute carrier family 25 member 38)
- TAL1 (TAL bHLH transcription factor 1, erythroid differentiation factor)
- CEBPG (CCAAT enhancer binding protein gamma)
- HBE2 (globin, beta, epsilon 2)
- CDK5RAP3 (CDK5 regulatory subunit associated protein 3)
- MED1 (mediator complex subunit 1)
- JAK2 (Janus kinase 2)
- HBB (hemoglobin, beta)
- BAP1 (BRCA1 associated deubiquitinase 1)
- A0AAF6YQ55
- KMT2E (lysine methyltransferase 2E (inactive))
- MYB (MYB proto-oncogene, transcription factor)
- HSPA9 (heat shock protein family A (Hsp70) member 9)
- HBM (hemoglobin subunit mu)
- UFL1 (UFM1 specific ligase 1)
- HBZ (hemoglobin subunit zeta)
- LOC107131172 (hemoglobin fetal subunit beta-like)
- BCL6 (BCL6 transcription repressor)
- SH2B3 (SH2B adaptor protein 3)
- AHSP (alpha hemoglobin stabilizing protein)
- HBE1 (hemoglobin, epsilon 1)
- CDIN1 (CDAN1 interacting nuclease 1)
- GATA1 (GATA binding protein 1)
- UBA5 (ubiquitin like modifier activating enzyme 5)
- HBG (hemoglobin, gamma)
- G6PD (glucose-6-phosphate dehydrogenase)
- LYAR (Ly1 antibody reactive)
- FLVCR1 (FLVCR choline and heme transporter 1)
- ATP5IF1 (ATP synthase inhibitory factor subunit 1)
- HCLS1 (hematopoietic cell-specific Lyn substrate 1)
- ABCB10 (ATP binding cassette subfamily B member 10)
- DMTN (dematin actin binding protein)

Identifier: GO:0034101
Synonyms: RBC homeostasis; red blood cell homeostasis
Parent terms: is a myeloid cell homeostasis
Child terms with annotated genes: erythrocyte differentiation (49)
